Tubulin/FtsZ, GTPase domain
Homo sapiens, Harmonizome dataset InterPro Predicted Protein Domain Annotations

Link: https://www.ebi.ac.uk/interpro/entry/IPR003008
Set type: protein domain
Association: protein-protein domain associations by sequence similarity to domain signatures
Measurement: association by computational motif search

Genes (22):
- EHHADH (enoyl-CoA hydratase and 3-hydroxyacyl CoA dehydrogenase)
- MSTO1 (misato mitochondrial distribution and morphology regulator 1)
- TUBA1A (tubulin alpha 1a)
- TUBA1B (tubulin alpha 1b)
- TUBA1C (tubulin alpha 1c)
- TUBA3D (tubulin alpha 3d)
- TUBA3E (tubulin alpha 3e)
- TUBA4A (tubulin alpha 4a)
- TUBAL3 (tubulin alpha like 3)
- TUBB (tubulin beta class I)
- TUBB1 (tubulin beta 1 class VI)
- TUBB2A (tubulin beta 2A class IIa)
- TUBB2B (tubulin beta 2B class IIb)
- TUBB3 (tubulin beta 3 class III)
- TUBB4A (tubulin beta 4A class IVa)
- TUBB4B (tubulin beta 4B class IVb)
- TUBB6 (tubulin beta 6 class V)
- TUBB8 (tubulin beta 8 class VIII)
- TUBD1 (tubulin delta 1)
- TUBE1 (tubulin epsilon 1)
- TUBG1 (tubulin gamma 1)
- TUBG2 (tubulin gamma 2)
